PAX8 (paired box 8)
Homo sapiens, ChEA3 tissue library, urinary

Content: genes co-expressed with the factor in samples of this tissue

Co-expressed genes (300):
SLC25A29, EVC, AIF1L, RAPGEF3, AFAP1L2, HNF1B, KIF12, RBPMS, RGL3, CCDC198, ARHGEF17, COL27A1, SPATA13, CLMN, COL4A3, NPR1, AQP2, SIM1, BCAM, KCNJ16, MTMR10, GPRC5B, KAZN, COL4A4, EPOR,
KCP, CDH16, ST6GAL1, PKHD1, KIFC3, RANBP3L, PFKFB3, RASAL1, MST1L, ZHX3, HIP1R, PLXNB1, ACVR1B, TNS2, PTPN3, NUAK2, SCIN, WDR91, LPIN2, CLDN19, POU3F3, SLC39A13, LAMB2, COL18A1, HIPK2,
COBLL1, SEMA4D, EPS8L2, CTDSPL, RIMBP2, PKD2, LHFPL3, FHOD3, HSPA2, KCNC3, ZMAT1, SCNN1A, SLC6A12, DSCAML1, SMTNL2, LRRN2, MAL, CGNL1, MTURN, FAM171A1, GRIK5, LTBP3, RIPOR3, ARSD, TNS3,
GRB7, TSC22D1, SGK2, ACADVL, NINL, ARNT2, ITM2B, ACACB, TMEM245, LRRK2, MYRF, TMEM72, RP5-1187M17.10, WDR86, LYRM9, HS6ST1, TAF1C, HOXD3, MST1, SLC2A11, BICDL1, GPRC5C, CLCN5, DPY19L2, TBC1D16,
CYFIP2, MST1P2, ADCY6, ZSCAN18, GP2, CALCOCO1, SPTBN2, SLC48A1, LCN12, PITPNM2, PLEKHH2, NAV2, RASD1, IRX1, SALL1, VASN, IFT122, CLU, SETBP1, KBTBD11, DEPTOR, FXYD4, FAM20A, CHRD, AMFR,
TLN2, SEMA3B, TFCP2L1, MYO15B, IGFBP5, FREM1, ZNF618, HOXB3, CLCNKA, CPAMD8, CLSTN3, LENG8, LEPROT, EXOC3, PHF1, ZDHHC14, NFE2L1, NPNT, DCDC2, PHLDB1, MT-ND1, CX3CL1, ZBED3, L1CAM, PAQR5,
NTN4, NAPEPLD, ZNF467, CLCN7, EFHD1, GPER1, ARHGAP4, PROM1, NRBP2, TNC, TNFSF13, ADAMTS15, SCTR, ATP1A1, CRELD1, AC009336.19, OBSCN, GBA2, FAM107B, SLCO4C1, IRX2, LAMB1, CMTM4, EMX2, SNX29,
DTX1, HSPA12A, RAP1GAP, ELF5, CYSTM1, OBSL1, AP2A2, PHYHIPL, STK32B, RASSF7, HOXB8, CLDN10, SORT1, DNAAF9, DTX3, SHROOM3, PIGQ, EMX1, SUSD4, BLNK, PLVAP, MNMIP1, KCNJ1, SEMA6D, CXXC5,
AVPR2, FUCA1, ZMIZ2, DOC2B, BBS1, NPM1P25, HSPB2-C11orf52, FGFR4, MTMR9LP, ARHGAP24, TSPOAP1, SPPL2B, CASR, ZBTB4, CRMP1, TGOLN2, SLC9A3, NHERF2, MITF, CYS1, HIP1, SULT1C2, LHX1, TMEM213, SLC16A12,
KAAG1, LMNTD2, PLA2G6, ESRRB, HOXB6, KIF13B, LRRC75B, LGR4, ELFN1, HOXB2, TCIM, CFAP91, LGI2, PLEKHG3, RETREG2, TSPAN9, NFASC, CLSTN1, LAMC3, TPCN1, UMOD, PAX2, EGF, ITPKB, CRYAB,
HDAC6, CFAP46, POLM, PRSS8, MRPS6, KIAA0319L, RAB17, CCNP, NEURL3, NUMA1, ZBTB46, GGT7, SLC25A27, MFSD6L, MGLL, PNKD, EFEMP2, SLC12A1, ESRRG, APLP2, LITAF, CALCA, RP11-459D22.1, CUEDC1, AGRN,
CCDC92, ARMCX2, STK36, DNALI1, CHKB, NEBL, RECQL5, PTPRJ, VAV3, EZH1, GALNT14, POLR3KP1, SLC60A1, WWC1, GTF2IP1, GPR108, SPNS2, MOXD1, ARHGEF16, GLG1, TIMP3, GAS6, SYNE1, VAMP2, PRKD1
